GO term: regulation of ketone metabolic process
Species: Gallus gallus
Database: Gene Ontology annotations
Description: Any process that modulates the chemical reactions and pathways involving any of a class of organic compounds that contain the carbonyl group, CO, and in which the carbonyl group is bonded only to carbon atoms. The general formula for a ketone is RCOR, where R and R are alkyl or aryl groups.
Identifier: GO:0010565
Parent terms: is a regulation of metabolic process
Regulates: regulates ketone metabolic process
Child terms with annotated genes: regulation of ketone biosynthetic process (12); regulation of fatty acid metabolic process (42); regulation of aldosterone metabolic process (5); regulation of bile acid biosynthetic process (7); regulation of retinoic acid biosynthetic process (1)
Aspect: biological process
Evidence codes: IEA electronic annotation

Genes annotated directly (3):
- PPARA (peroxisome proliferator activated receptor alpha): involved in, IEA
- NCOR2 (nuclear receptor corepressor 2): involved in, IEA
- PDK4 (pyruvate dehydrogenase kinase 4): involved in, IEA

Further genes annotated to more specific terms (59):
- DGKQ (diacylglycerol kinase theta)
- LOC107051846 (uncharacterized LOC107051846)
- A0A8V0YJ50
- ERLIN2 (ER lipid raft associated 2)
- TWIST1 (twist family bHLH transcription factor 1)
- PIBF1 (progesterone immunomodulatory binding factor 1)
- BMP5 (bone morphogenetic protein 5)
- CD74 (CD74 molecule)
- DCAF5 (DDB1 and CUL4 associated factor 5)
- FANCD2OS (FANCD2 opposite strand)
- LPGAT1 (lysophosphatidylglycerol acyltransferase 1)
- PPARG (peroxisome proliferator-activated receptor gamma)
- REST (RE1 silencing transcription factor)
- ADCK2 (aarF domain containing kinase 2)
- APPL2 (adaptor protein, phosphotyrosine interacting with PH domain and leucine zipper 2)
- SIRT5 (sirtuin 5)
- ABCB11 (ATP binding cassette subfamily B member 11)
- ACACB (acetyl-CoA carboxylase beta)
- STAR (steroidogenic acute regulatory protein)
- SLC45A3 (solute carrier family 45 member 3)
- NR1D1 (nuclear receptor subfamily 1 group D member 1)
- SOX9 (SRY-box 9)
- PROX1 (prospero homeobox 1)
- MLXIPL (MLX interacting protein like)
- LONP2 (lon peptidase 2, peroxisomal)
- TYSND1 (trypsin domain containing 1)
- SIRT4 (sirtuin 4)
- WDTC1 (WD and tetratricopeptide repeats 1)
- GIP (gastric inhibitory polypeptide)
- SIRT1 (sirtuin 1)
- ANGPTL4 (angiopoietin like 4)
- BMP2 (bone morphogenetic protein 2)
- BMP6 (bone morphogenetic protein 6)
- LOC101750560 (uncharacterized LOC101750560)
- PRKAG2 (protein kinase AMP-activated non-catalytic subunit gamma 2)
- PPTC7 (PTC7 protein phosphatase homolog)
- ABCD2 (ATP binding cassette subfamily D member 2)
- CYP7A1 (cytochrome P450 family 7 subfamily A member 1)
- NCOR1 (nuclear receptor corepressor 1)
- RFWD2 (ring finger and WD repeat domain 2)
- PDK3 (pyruvate dehydrogenase kinase 3)
- PDK1 (pyruvate dehydrogenase kinase 1)
- BRCA1 (BRCA1 DNA repair associated)
- PRMT3 (protein arginine methyltransferase 3)
- GPRC6A (G protein-coupled receptor class C group 6 member A)
- PDPR (pyruvate dehydrogenase phosphatase regulatory subunit)
- DKK3 (dickkopf WNT signaling pathway inhibitor 3)
- EIF6 (eukaryotic translation initiation factor 6)
- APOA4 (apolipoprotein A4)
- FGFR4 (fibroblast growth factor receptor 4)
- UBR4 (ubiquitin protein ligase E3 component n-recognin 4)
- MLYCD (malonyl-CoA decarboxylase)
- ERLIN1 (ER lipid raft associated 1)
- H6PD (hexose-6-phosphate dehydrogenase (glucose 1-dehydrogenase))
- SIRT2 (sirtuin 2)
- APOA5 (apolipoprotein A5)
- FGF19 (fibroblast growth factor 19)
- ELOVL5 (ELOVL fatty acid elongase 5)
- KAT2B (lysine acetyltransferase 2B)
